# cellular response to misfolded protein

Organism: Homo sapiens
Source: Gene Ontology annotations
Aspect: biological process
Evidence codes: IBA biological aspect of ancestor; IDA direct assay; IEA electronic annotation; IMP mutant phenotype; ISS sequence or structural similarity

Any process that results in a change in state or activity of a cell (in terms of movement, secretion, enzyme production, gene expression, etc.) as a result of a misfolded protein stimulus.

Genes annotated directly (10):
- ATXN3 (ataxin 3): involved in, ISS; IEA
- CAV1 (caveolin 1): involved in, IMP PMID:24089527
- DERL1 (derlin 1): involved in, IMP PMID:24089527
- DNAJB12 (DnaJ heat shock protein family (Hsp40) member B12): involved in, IDA PMID:21148293; IDA PMID:21150129; IBA
- DNAJB14 (DnaJ heat shock protein family (Hsp40) member B14): involved in, IBA
- DNAJC18 (DnaJ heat shock protein family (Hsp40) member C18): involved in, IBA
- STUB1 (STIP1 homology and U-box containing protein 1): involved in, IDA PMID:16831871; IBA; IEA
- UBE2W (ubiquitin conjugating enzyme E2 W): involved in, ISS
- UFD1 (ubiquitin recognition factor in ER associated degradation 1): involved in, IMP PMID:24089527
- VCP (valosin containing protein): involved in, IMP PMID:24089527

Further genes annotated to more specific terms (6):
AKIRIN2, CUL3, KLHL15, RNF126, UBR4, UBR5

Identifier: GO:0071218
Parent terms: is a cellular response to topologically incorrect protein; is a response to misfolded protein
Child terms with annotated genes: cytoplasm protein quality control by the ubiquitin-proteasome system (3); nuclear protein quality control by the ubiquitin-proteasome system (4)
